myeloid leukocyte differentiation (GO:0002573)
Danio rerio, FishEnrichr library GO Biological Process GeneRIF Predicted zscore

Set type: genes predicted for the term from their co-expression with genes already linked to it

Genes (95):
- ak2 (adenylate kinase 2)
- anln (anillin, actin binding protein)
- arl6ip1 (ARL6 interacting reticulophagy regulator 1)
- cap1 (cyclase associated actin cytoskeleton regulatory protein 1)
- casp8 (caspase 8, apoptosis-related cysteine peptidase)
- ccm2 (CCM2 scaffold protein)
- cd180 (CD180 molecule)
- cebp1 (CCAAT/enhancer binding protein (C/EBP) 1)
- cebpa (CCAAT enhancer binding protein alpha)
- cnp (2',3'-cyclic nucleotide 3' phosphodiesterase)
- csf3a (colony stimulating factor 3 (granulocyte) a)
- ctsba (cathepsin Ba)
- ctsk (cathepsin K)
- cxcl11.1 (C-X-C motif chemokine ligand 11, tandem duplicate 1)
- cxcl8a (C-X-C motif chemokine ligand 8a)
- cxcr4b (C-X-C motif chemokine receptor 4b)
- cybb (cytochrome b-245 beta chain)
- edem1 (ER degradation enhancing alpha-mannosidase like protein 1)
- egfl7 (EGF like domain multiple 7)
- enpp1 (ectonucleotide pyrophosphatase/phosphodiesterase 1)
- entpd1 (ectonucleoside triphosphate diphosphohydrolase 1)
- erg (ETS transcription factor ERG)
- fli1 (Fli-1 proto-oncogene, ETS transcription factor)
- fli1rs (Fli-1 proto-oncogene, ETS transcription factor-related sequence)
- flna (filamin A, alpha (actin binding protein 280))
- flt4 (fms related receptor tyrosine kinase 4)
- gadd45aa (growth arrest and DNA damage inducible alpha a)
- gadd45ab (growth arrest and DNA damage inducible alpha b)
- gata1a (GATA binding protein 1a)
- glrx2 (glutaredoxin 2)
- gna13b (G protein subunit alpha 13b)
- gpr132b (G protein-coupled receptor 132b)
- grna (granulin a)
- havcr1 (hepatitis A virus cellular receptor 1)
- hlx1 (H2.0 like homeo box 1)
- hmox1a (heme oxygenase 1a)
- hs1bp3 (HCLS1 binding protein 3)
- id3 (inhibitor of DNA binding 3)
- ifi30a (IFI30 lysosomal thiol reductase a)
- il1b (interleukin 1, beta)
- il4 (interleukin 4)
- il6 (interleukin 6 (interferon, beta 2))
- inpp5d (inositol polyphosphate-5-phosphatase D)
- irf7 (interferon regulatory factor 7)
- irf8 (interferon regulatory factor 8)
- lmo2 (LIM domain only 2 (rhombotin-like 1))
- lyn (LYN proto-oncogene, Src family tyrosine kinase)
- lzts2a (leucine zipper, putative tumor suppressor 2a)
- m6pr (mannose-6-phosphate receptor (cation dependent))
- mafba (MAF bZIP transcription factor Ba)
- manf (mesencephalic astrocyte-derived neurotrophic factor)
- mical2b (microtubule associated monooxygenase, calponin and LIM domain containing 2b)
- mmp13a.1 (matrix metallopeptidase 13a, tandem duplicate 1)
- mmp25b (matrix metallopeptidase 25b)
- mmp9 (matrix metallopeptidase 9)
- mpeg1.1 (macrophage expressed 1, tandem duplicate 1)
- mpx (myeloid-specific peroxidase)
- msna (moesin a)
- myb (MYB proto-oncogene, transcription factor)
- nfkb1 (nuclear factor of kappa light polypeptide gene enhancer in B-cells 1)
- nme2b.1 (NME/NM23 nucleoside diphosphate kinase 2b, tandem duplicate 1)
- pak2a (p21 protein (Cdc42/Rac)-activated kinase 2a)
- pitpnaa (phosphatidylinositol transfer protein, alpha a)
- pmaip1 (phorbol-12-myristate-13-acetate-induced protein 1)
- ponzr1 (plac8 onzin related protein 1)
- pth1a (parathyroid hormone 1a)
- ptpn6 (protein tyrosine phosphatase non-receptor type 6)
- qtman (queuosine-tRNA mannosyltransferase)
- rab1ab (RAB1A, member RAS oncogene family b)
- rab5c (RAB5C, member RAS oncogene family)
- rac2 (Rac family small GTPase 2)
- rap1b (RAP1B, member of RAS oncogene family)
- rgs2 (regulator of G protein signaling 2)
- rpl3 (ribosomal protein L3)
- scinlb (scinderin like b)
- selp (selectin P)
- slc7a3a (solute carrier family 7 member 3a)
- slc7a7 (solute carrier family 7 member 7)
- snx5 (sorting nexin 5)
- spi1b (Spi-1 proto-oncogene b)
- stab2 (stabilin 2)
- swap70b (switching B cell complex subunit SWAP70b)
- tgfb1b (transforming growth factor, beta 1b)
- tlr3 (toll-like receptor 3)
- tlr5a (toll-like receptor 5a)
- tlr5b (toll-like receptor 5b)
- tmem88a (transmembrane protein 88 a)
- tnfa (tumor necrosis factor a (TNF superfamily, member 2))
- tnfb (tumor necrosis factor b (TNF superfamily, member 2))
- tnfrsf1a (tumor necrosis factor receptor superfamily, member 1a)
- trpv1 (transient receptor potential cation channel, subfamily V, member 1)
- tspan36 (tetraspanin 36)
- wasb (WASP actin nucleation promoting factor b)
- xbp1 (X-box binding protein 1)
- zfpm1 (zinc finger protein, FOG family member 1)
